Organism: Homo sapiens
Source: miEAA, miRTarBase mature

microRNAs (1):
hsa-miR-335-5p

microRNA set: PAGE2B
